# organ

Organism: Homo sapiens
Source: Harmonizome dataset GeneRIF Biological Term Annotations
Set type: biological term
Association: gene-biological term associations from literature-supported statements describing functions of genes
Measurement: association by literature curation

Genes (257):
THRB, HSP90AB1, REG1A, CCL19, CADM1, SLC16A1, MMP26, LY96, SKIC3, HLA-E, CILK1, ERBB2, GSTP1, HOXA13, STAT3, GLE1, CSF1, SLC39A1, P2RX1, MTOR, ITGB2, PTP4A2, CYP2E1, MMP1, VHL,
TP53, APP, CCR2, SMPD1, IL10, ATG16L1, REN, KCNA3, IL15, PI3, FGF23, HLA-G, THRA, VIPR1, LOXL1, KRT19, IL2, AGT, ADIPOQ, ENG, CD163, PLG, BDNF, KLRK1, SOCS3,
GSTT1, CYP3A4, TRPV4, YY1AP1, NOTCH1, GFRA2, BCL2, APOA1, DEFB4A, NASP, BAX, IL18, PTCH1, SST, APOA5, ABCC11, HMGB1, IL13, IL23A, FLNA, JADE1, NEK8, SERPINE1, RET, WT1,
ITGB1, S1PR1, SLCO1B1, NPPB, WFS1, TNF, GSN, SPRED3, AVP, LGR4, GPX1, OLR1, CTNNBIP1, TNFRSF1A, VEGFA, GJB2, KISS1, CD14, NFKB1, HAND1, TNFSF10, S100A9, COL3A1, FLG, ACE,
ADRB2, STAT1, LMX1B, SLC22A3, EDN1, NOS3, TNFRSF11B, CHGA, ADAMTS13, HSPB1, MUTYH, VWF, NID1, LOX, PAFAH2, TGFB1, NPY, TRPC6, CD4, IL1A, NPY1R, VCL, AGER, ACKR1, COL1A1,
ANOS1, CCN2, ELN, IL6R, IRF5, NOTCH2, BCL2L1, RAC1, CLDN3, CCL2, FLT1, COL1A2, MFN2, SUFU, MIR203A, ACE2, LMNA, SELP, MAP3K14, VDR, KAT7, CCR5, STAP2, SERPINA1, FGB,
MTHFD1, OCRL, MMP9, FBLN5, SELENOS, RPLP0, FBN1, IL2RA, C4A, CXCL8, CDKN2A, PLAUR, RETN, NFKBIA, SLCO1B3, IQGAP1, GFRA1, TGM2, TNXB, LGALS3, ESR2, TLR3, PRPH, GRK2, MIF,
CRP, MMP3, MSH2, BAD, LMO4, FAS, MET, TLR9, SOX9, PTGS2, NRTN, TLR4, ESRRA, MIR1228, TSLP, IL17A, HIF1A, AMH, IL1B, ATP6AP2, CALCA, HMOX1, DAPK2, CD40LG, TNNI3,
IL21, SOCS1, IFNG, MMP2, PARP1, PROC, SNRNP70, CYP2C9, IRF1, CDH1, YAP1, HAVCR1, TNNT2, CALCB, COL18A1, FASLG, ABCC1, GZMB, TLR7, TFF2, MBL2, F3, VEGFB, DDAH2, F11R,
BMP2, RXFP1, NID2, PTEN, ARHGAP1, MIR29A, GRK6, MMP8, PPRC1, IRAK1, GSTM1, GC, TOMM20, CD28, PTP4A1, LAMC1, ELANE, CHRM2, TLR1, CCN4, ESR1, PGF, ABCC5, IL6, AR,
LYZ, RBP4, VIP, CTLA4, ALK, SRD5A2, WWTR1
